# Paragonimiasis

Organism: Homo sapiens
Source: Harmonizome dataset DisGeNET Gene-Disease Associations
Set type: disease
Association: gene-disease associations curated from genetic association studies
Measurement: genetic association by data aggregation from genome-wide association and other genetic association studies

A parasitic helminthiasis infectious disease that involves parasitic infection by flukes of the genus Paragonimus. In the acute phase, the symptoms are diarrhea, abdominal pain, fever, cough, urticaria, hepatosplenomegaly, pulmonary abnormalities, and eosinophilia. Pulmonary manifestations include cough, expectoration of discolored sputum, hemoptysis, and chest radiographic abnormalities. Various organs like brain, spleen and liver can be infected. (Human Disease Ontology, DOID_10699)

Genes (3):
- CCL17 (C-C motif chemokine ligand 17)
- CTSF (cathepsin F)
- GOT2 (glutamic-oxaloacetic transaminase 2)

Link: https://www.disgenet.org/browser/0/1/0/C0030424
